Cysteine and methionine catabolism
Homo sapiens, miEAA, miRPathDB WikiPathways mature

microRNAs (5):
- hsa-miR-193b-3p
- hsa-miR-3190-5p
- hsa-miR-3926
- hsa-miR-4254
- hsa-miR-6732-3p
